camptodactyly-arthropathy-coxa vara-pericarditis syndrome
Rattus norvegicus, Alliance of Genome Resources disease annotations

A syndrome that is characterized by congenital or early-onset camptodactyly, noninflammatory arthropathy with synovial hyperplasia and in some patients progressive coxa vara deformity, and/or noninflammatory pericardial or pleural effusion that has material basis in autosomal recessive inheritance of homozygous mutation in the proteoglycan 4 gene (PRG4) on chromosome 1q31.

Identifier: DOID:0090127
Synonyms: arthropathy camptodactyly syndrome; CACP; CACP syndrome; camptodactyly arthropathy pericarditis syndrome; CAP syndrome; congenital familial hypertrophic synovitis
Parent terms: is a autosomal recessive disease; is a neurogenic arthropathy; is a syndrome; is a synovitis; is a Congenital Hand Deformities; is a Coxa Vara
Evidence codes: IEA electronic annotation

Associated genes (1):
- Prg4 (proteoglycan 4): implicated via orthology, IEA based on PRG4 (Hsa)
